VPS-C complexes
Homo sapiens, HGNC gene groups

The Vps-C complexes CORVET (class C core vacuole/endosome tethering) and HOPS (homotypic fusion and protein sorting) are found on endosomes and lysosomes, where they control membrane trafficking pathways.

Identifier: HGNC group 1530
Child terms with annotated genes: HOPS complex (VPS) (6); CORVET complex (6)

HOPS complex (VPS) (6):
- VPS11 (VPS11 core subunit of CORVET and HOPS complexes)
- VPS16 (VPS16 core subunit of CORVET and HOPS complexes)
- VPS18 (VPS18 core subunit of CORVET and HOPS complexes)
- VPS33A (VPS33A core subunit of CORVET and HOPS complexes)
- VPS39 (VPS39 subunit of HOPS complex)
- VPS41 (VPS41 subunit of HOPS complex)

CORVET complex (6):
- TGFBRAP1 (transforming growth factor beta receptor associated protein 1)
- VPS11 (VPS11 core subunit of CORVET and HOPS complexes)
- VPS16 (VPS16 core subunit of CORVET and HOPS complexes)
- VPS18 (VPS18 core subunit of CORVET and HOPS complexes)
- VPS33A (VPS33A core subunit of CORVET and HOPS complexes)
- VPS8 (VPS8 subunit of CORVET complex)
